# hyaluronan synthase activity

Organism: Danio rerio
Source: Gene Ontology annotations
Aspect: molecular function
Evidence codes: IBA biological aspect of ancestor; ISS sequence or structural similarity

Catalysis of the reaction: UDP-D-glucuronate + UDP-N-acetyl-D-glucosamine = [beta-N-acetyl-D-glucosaminyl-(1->4)-beta-D-glucuronosyl-(1->3)](n) + 2n UDP.

Genes annotated directly (2):
- has1 (hyaluronan synthase 1): enables, ISS PMID:14729574
- has3 (hyaluronan synthase 3): enables, IBA; ISS PMID:14729574

Identifier: GO:0050501
Parent terms: is a UDP-glycosyltransferase activity; is a hexosyltransferase activity
